ZNF777 (zinc finger protein 777)
Homo sapiens, ChEA3 tissue library, lung

Content: genes co-expressed with the factor in samples of this tissue

Co-expressed genes (300):
SCAF1 POLRMT CIZ1 ZNF768 GJD3 KLC2 ELK1 UBALD1 RBM42 MGAT4B SOX12 ZNF598 TMEM184B ZNF865 GSK3A YKT6 SCYL1 CLPTM1 LASP1 TSPAN17 RAB35 TMEM250 REPIN1 AP1S1 PPP6R1
AKT1S1 GMEB2 THAP4 RAVER1 ZMYND19 RCC1L FBXL19 RPUSD1 MEN1 CARM1 KEAP1 LRRC59 SPINDOC WIZ TBC1D10B CDR2L PCNX3 U2AF2 GIT1 EIF4H CNOT3 CENPB AP3D1 SUPT5H ZNF282
LONP1 GNB2 MOGS BCAR1 LARP1 PIK3R2 ATXN2L DBNDD1 UBA1 FZD2 SLC25A22 SLC4A2 BCL9L IRAK1 RNF40 KLF16 TRIM28 UBE2Z DDX54 NACC1 PELP1 ANKRD52 LRFN4 ABTB2 ZNF787
SDF4 SENP3 ARHGDIA AP2A1 TOR4A CLUH RABL6 PES1 SND1 TMEM201 METTL13 CDC34 YWHAG MYPOP SCAP LEMD2 PRR22 ATAD3A TAF6 FAM234A SLC27A4 SMYD5 FGD1 SLC3A2 UBFD1
TRAF7 SLC2A4RG TSSK5P HGH1 RIC8A SLC1A5 HIRA SF3A2 SART1 SLC7A5 PTBP1 ESRRA TEX261 YTHDF1 FXR2 CTDNEP1 ACTN4 P4HB INTS5 CHERP SMARCD1 SGTA NELFB SLC52A2 TLE1
RBM10 ZBTB12 SCRIB AXIN1 NLGN2 EIF4G1 GPC1 STRN4 SRM TMEM214 COASY ERF GIPC1 ATP5MF-PTCD1 CHPF PPP1R14B NR2F6 MAP2K2 TCF3 PVR STIP1 CAPN15 PLPPR2 CCDC86 SIGMAR1
MLST8 DAG1 KHSRP SMPD4 VPS37D SMG8 SURF4 RNPEP PTMS IFRD2 MEGF8 GOT2 HSPBP1 LLGL1 SACK1G UBQLN4 RAB5C HNRNPUL2-BSCL2 BOP1 TTYH3 NIPA2 ALDH4A1 AHCY TMEM185B C8orf82
MLF2 RFNG SEC61A1 GTF2F1 PFKP INTS1 ATG9A TMEM115 ISOC2 SNTA1 GARS1 PLCB3 CDK16 RANGAP1 BOD1 MEX3D G6PD TSR3 GCN1 HCFC1 BTBD2 PRKCSH MAFG SETD1A PPM1G
SSRP1 LMNB2 GANAB ENDOG ZDHHC5 PPP2R1A TLCD3A GPS1 MICALL1 REXO1 KDELR1 FSCN1 DOLK ZNF653 NOMO1 TPD52L2 PRPF8 OCRL HSF1 EIF5A IRF2BP1 CD2BP2 CPTP ZCCHC3 TAF6L
FAM131C TKT CSNK1G2 SAE1 ZNF205 GALNT2 PSAT1 TMEM129 MARK2 PRR12 TPRN RNF187 GPRIN1 HDLBP ZNF48 FGFRL1 AEN OSBP USP5 TBL3 ENTR1 MAZ SHISA4 GATAD2A RBM15B
SLC7A1 ABCF2 FBRS FMC1-LUC7L2 RUSC2 NT5DC2 SLC6A9 WNT7B PATL1 PRPF19 SAMD1 LRFN3 GTPBP6 MARS1 CHPF2 FLII SNRPA TRMT61A ZC3H18 PKN1 MAST2 PSMD2 MAP3K10 TM9SF4 GORASP2
NUP62 CCDC102A RPS6KA4 YBX1 CCAR2 STT3A FAF2 TRIP6 DHCR7 HNRNPL NAT14 POFUT1 ATXN7L3 PLOD3 RP11-603B24.2 SHMT2 BAG6 FAM168B UPF1 KLHL17 MAP7D1 H2AX DLST TMUB1 LRRC42
